Pyridoxal phosphate salvage pathway
Homo sapiens, PANTHER Pathway, Enrichment Map gene sets

Identifier: P02770

Genes (2):
PDXK, PNPO
